Fatty Acids bound to GPR40 (FFAR1) regulate insulin secretion
Homo sapiens, Harmonizome dataset Reactome Pathways

Link: http://www.reactome.org/PathwayBrowser/#/R-HSA-434316
Set type: pathway
Association: protein-pathway associations from curated pathways
Measurement: association by literature curation

Genes (8):
- GNA14 (G protein subunit alpha 14)
- PLCB3 (phospholipase C beta 3)
- GNA15 (G protein subunit alpha 15)
- GNA11 (G protein subunit alpha 11)
- PLCB1 (phospholipase C beta 1)
- FFAR1 (free fatty acid receptor 1)
- PLCB2 (phospholipase C beta 2)
- GNAQ (G protein subunit alpha q)
